Set: ion transmembrane transport (GO:0034220)
Species: Caenorhabditis elegans
Database: WormEnrichr library GO Biological Process AutoRIF
Set type: genes linked to the term through PubMed papers that mention both

Genes (17):
amt-4, tax-2, gcy-14, pept-2, slo-1, oat-1, mec-4, pept-1, nhx-2, gcy-8, oct-2, gcy-18, pept-3, sol-1, glr-1, tax-4, gcy-23
